Disease: cryptosporidiosis-chronic cholangitis-liver disease syndrome
Species: Homo sapiens
Database: GenCC gene-disease validity submissions
Identifier: MONDO:0014082

Genes (1):
- IL21R (interleukin 21 receptor): moderate (autosomal recessive, Ambry Genetics); strong (autosomal recessive, Labcorp Genetics (formerly Invitae)) PMID:23440042 PMID:25321844; supportive (autosomal recessive, Orphanet) PMID:23440042; strong (autosomal recessive, PanelApp Australia) PMID:33929673
